Disease: autosomal recessive limb-girdle muscular dystrophy type 2O
Species: Homo sapiens
Database: Rat Genome Database disease ontology annotations
Description: An autosomal recessive limb-girdle muscular dystrophy that has material basis in homozygous mutation in the gene encoding protein O-mannose beta-1,2-N-acetylglucosaminyltransferase (POMGNT1) on chromosome 1p34.
Identifier: DOID:0110292
Synonyms: autosomal recessive limb-girdle muscular dystrophy 15; LGMD2O; LGMDR15; MDDGC3; muscular dystrophy-dystroglycanopathy (limb-girdle) type C3; muscular dystrophy-dystroglycanopathy limb-girdle POMGNT1-related
Parent terms: is a autosomal recessive limb-girdle muscular dystrophy
Evidence codes: IAGP association of genotype and phenotype

Genes annotated directly (2):
- POMGNT1 (protein O-linked mannose N-acetylglucosaminyltransferase 1 (beta 1,2-)): IAGP from ClinVar; IAGP from OMIM; IAGP from ClinVar PMID:12849864; 7 more
- TSPAN1 (tetraspanin 1): IAGP from ClinVar PMID:16199547; IAGP from ClinVar PMID:25741868
